Phenotype: hemal arch
Organism: Danio rerio
Source: ZFIN single-gene phenotypes, by affected structure or process
Aspect: zebrafish anatomy
Hemal arches extend ventrally from the centra of caudal and transitional vertebrae to enclose the caudal artery and vein. In cyprinids, the hemal arch forms directly in membrane bone.
Identifier: ZFA:0000519
Synonyms: haemal arch; ventral arcocentrum
Parent terms: is a endochondral bone; part of caudal vertebra
Child terms with annotated genes: hemal spine (2)

Genes whose perturbation gives this phenotype (19):
- bmp1a (bone morphogenetic protein 1a): (bone mineralization increased process quality) bmp1a<sa2416/sa2416> ZDB-PUB-180808-7; (increased thickness) bmp1a<sa2416/sa2416> ZDB-PUB-180808-7; (bone mineralization increased process quality) bmp1a<sa2416/sa2416> ZDB-PUB-170909-4; 3 more
- bmp6 (bone morphogenetic protein 6): (morphology) bmp6<z52/+> (TU) ZDB-PUB-230318-44
- bmp7b (bone morphogenetic protein 7b): (curved) bmp7b<zf3599/zf3599> ZDB-PUB-220405-18
- col1a1a (collagen, type I, alpha 1a): (decreased volume) col1a1a<dmh13/+> ZDB-PUB-180808-7; (decreased thickness) col1a1a<tt281/tt281> ZDB-PUB-180808-7; (bone mineralization decreased process quality) col1a1a<tt281/tt281> ZDB-PUB-180808-7; 3 more
- col1a1b (collagen, type I, alpha 1b): (decreased volume) col1a1b<dmh29/+> ZDB-PUB-180808-7
- col1a2 (collagen, type I, alpha 2): (bone mineralization decreased process quality) col1a2<dmh15/+> ZDB-PUB-180808-7; (decreased thickness) col1a2<dmh15/+> ZDB-PUB-180808-7; (decreased volume) col1a2<dmh15/+> ZDB-PUB-180808-7
- csf1ra (colony stimulating factor 1 receptor, a): (osteoclast decreased amount) csf1ra<j4blue/j4blue>; zf305Tg ZDB-PUB-111019-5
- dstyk (dual serine/threonine and tyrosine protein kinase): (disorganized) dstyk<cq75/cq75> (AB) ZDB-PUB-200128-2
- enpp1 (ectonucleotide pyrophosphatase/phosphodiesterase 1): (fused with hemal arch) enpp1<hu4581/hu4581> ZDB-PUB-140608-4
- hes6 (hes family bHLH transcription factor 6): (fused with hemal arch) hes6<zf2172/zf2172> ZDB-PUB-180407-4
- ltbp1 (latent transforming growth factor beta binding protein 1): (bone tissue mislocalised) ltbp1<cmg76/cmg76> ZDB-PUB-210516-3; (bone tissue mislocalised) ltbp1<cmg67/cmg67> ZDB-PUB-210516-3
- mafbb (v-maf avian musculoaponeurotic fibrosarcoma oncogene homolog Bb): (increased distribution) mafbb<zf3556/zf3556>; zf3555Tg (AB) ZDB-PUB-210407-42; (irregularly shaped) mafbb<zf3556/zf3556> (AB) ZDB-PUB-210407-42
- meox1 (mesenchyme homeobox 1): (unfused from hemal arch) meox1<tm26/tm26> (TU) ZDB-PUB-181003-18
- plod2 (procollagen-lysine, 2-oxoglutarate 5-dioxygenase 2): (bone mineralization increased process quality) plod2<sa1768/sa1768> ZDB-PUB-170909-4; (increased mass density) plod2<sa1768/sa1768> ZDB-PUB-170909-4; (decreased volume) plod2<sa1768/sa1768> ZDB-PUB-170909-4; 4 more
- rspo2 (R-spondin 2): (hypoplastic) rspo2<js201/js201> ZDB-PUB-141203-53; (hypoplastic) rspo2<js202/js202> ZDB-PUB-141203-53
- tbx6 (T-box transcription factor 6): (fused with hemal arch) tbx6<sa38869/sa38869> ZDB-PUB-180407-4; (irregular spatial pattern) tbx6<te314a/te314a> ZDB-PUB-071211-1; (irregular spatial pattern) tbx6<te314a/te314a> ZDB-PUB-970210-13; 1 more
- trpm7 (transient receptor potential cation channel, subfamily M, member 7): (composition) trpm7<j124e1/j124e1> ZDB-PUB-050413-15
- tshr (thyroid stimulating hormone receptor): (increased mass density) tshr<b1071/b1071> ZDB-PUB-170909-4; (bone mineralization increased process quality) tshr<b1071/b1071> ZDB-PUB-170909-4
- xpr1b (xenotropic and polytropic retrovirus receptor 1b): (anatomical region decreased size) xpr1b<st87/+>; xpr1b<st89/+> ZDB-PUB-140917-11

Further genes annotated to more specific terms (2):
- chd7 (chromodomain helicase DNA binding protein 7)
- gdf5 (growth differentiation factor 5)
